Organism: Rattus norvegicus
Source: Gene Ontology annotations
Aspect: biological process
Evidence codes: IDA direct assay; IEA electronic annotation; ISO sequence orthology

Genes annotated directly (6):
- Dnph1 (2'-deoxynucleoside 5'-phosphate N-hydrolase 1): involved in, IDA PMID:17234634
- Nt5c1a (5'-nucleotidase, cytosolic IA): involved in, IEA; ISO
- Nt5c2 (5'-nucleotidase, cytosolic II): involved in, ISO
- Pnp (purine nucleoside phosphorylase): involved in, ISO
- Urad (ureidoimidazoline (2-oxo-4-hydroxy-4-carboxy-5-) decarboxylase): involved in, IEA
- Xdh (xanthine dehydrogenase): involved in, IDA PMID:1619276; IDA PMID:3443108; ISO

Further genes annotated to more specific terms (1):
Allc

GO term: allantoin metabolic process
The chemical reactions and pathways involving allantoin, (2,5-dioxo-4-imidazolidinyl)urea, an intermediate or end product of purine catabolism.
Identifier: GO:0000255
Synonyms: allantoin metabolism
Parent terms: is a metabolic process
Child terms with annotated genes: allantoin catabolic process (1)
